# Increased Circulating Interleukin-10 Level MP:0008593

Organism: Mus musculus
Source: Enrichr library MGI Mammalian Phenotype Level 4 2024
Set type: genes associated with a phenotype
Resource: http://www.informatics.jax.org/

Genes (22):
- Apex1 (apurinic/apyrimidinic endonuclease 1)
- CCL13
- Dusp1 (dual specificity phosphatase 1)
- Fos (Fos proto-oncogene, AP-1 transcription factor subunit)
- Foxp3 (forkhead box P3)
- Il6 (interleukin 6)
- Itgal (integrin alpha L)
- Itln1 (intelectin 1 (galactofuranose binding))
- MIR146A
- Nfil3 (nuclear factor, interleukin 3, regulated)
- Olr1 (oxidized low density lipoprotein (lectin-like) receptor 1)
- Osmr (oncostatin M receptor)
- Pcsk1 (proprotein convertase subtilisin/kexin type 1)
- Pip4k2c (phosphatidylinositol-5-phosphate 4-kinase, type II, gamma)
- Prf1 (perforin 1 (pore forming protein))
- Ptpn6 (protein tyrosine phosphatase, non-receptor type 6)
- Sirt3 (sirtuin 3)
- Sting1 (stimulator of interferon response cGAMP interactor 1)
- Tbk1 (TANK-binding kinase 1)
- Tfpi2 (tissue factor pathway inhibitor 2)
- Tlr7 (toll-like receptor 7)
- Tnfaip8l2 (tumor necrosis factor, alpha-induced protein 8-like 2)
